protein autoubiquitination (GO:0051865)
Rattus norvegicus, miEAA, GO Annotations indirect mature

microRNAs (2):
- rno-miR-351-3p
- rno-miR-146a-5p
